Disease: hypomyelinating leukodystrophy 20
Species: Danio rerio
Database: Alliance of Genome Resources disease annotations
Description: A hypomyelinating leukodystrophy characterized by progressive loss of developmental milestones starting at about 12 to 16 months of age after normal early development that has material basis in homozygous or compound heterozygous mutation in CNP on chromosome 17q21.2.
Identifier: DOID:0112153
Synonyms: CNP-RELATED CONDITION; HLD20
Parent terms: is a autosomal recessive disease; is a hypomyelinating leukodystrophy
Evidence codes: IEA electronic annotation

Associated genes (1):
- cnp (2',3'-cyclic nucleotide 3' phosphodiesterase): implicated via orthology, IEA based on CNP (Hsa)
